neuromuscular process controlling balance
Sus scrofa, Gene Ontology annotations

Any process that an organism uses to control its balance, the orientation of the organism (or the head of the organism) in relation to the source of gravity. In humans and animals, balance is perceived through visual cues, the labyrinth system of the inner ears and information from skin pressure receptors and muscle and joint receptors.

Identifier: GO:0050885
Parent terms: is a neuromuscular process
Child terms with annotated genes: equilibrioception (4)
Aspect: biological process
Evidence codes: IEA electronic annotation

Genes annotated directly: involved in, IEA (7):
- USH1C (USH1 protein network component harmonin)
- CNTNAP1 (contactin associated protein 1)
- CLRN1 (clarin 1)
- SHANK1 (SH3 and multiple ankyrin repeat domains 1)
- PAFAH1B1 (platelet activating factor acetylhydrolase 1b regulatory subunit 1)
- NEUROG1 (neurogenin 1)
- TIFAB (TIFA inhibitor)

Further genes annotated to more specific terms (3):
- PCDH15 (protocadherin related 15)
- USH1G (USH1 protein network component sans)
- MYO7A (myosin VIIA)
